Nonhomologous End-Joining (NHEJ)
Homo sapiens, Harmonizome dataset Reactome Pathways 2024

Link: https://reactome.org/PathwayBrowser/#/R-HSA-5693571
Set type: pathway
Association: protein-pathway associations from curated pathways
Measurement: association by literature curation

Genes (51):
H2BC13, XRCC5, NBN, UIMC1, H2BC14, BABAM1, PIAS4, TDP2, H2AX, LIG4, NSD2, XRCC4, ABRAXAS1, MDC1, POLL, BRCC3, H2BC26, H2BC21, PRKDC, RIF1, H2BC9, RNF8, H2BC17, XRCC6, NHEJ1,
H2BC1, KAT5, HERC2, H3-4, TP53BP1, ATM, UBE2V2, H2BC3, H2BC12, UBE2N, PAXIP1, BRCA1, H2BC15, BABAM2, RNF168, H2BC12L, MRE11, RAD50, TDP1, BARD1, H2BC5, H2BC4, H4C1, DCLRE1C, H2BC11,
POLM
